# Rhabditida Infections

Organism: Homo sapiens
Source: Enrichr library Rare Diseases GeneRIF ARCHS4 Predictions
Set type: genes associated with a disease
Resource: https://www.ncbi.nlm.nih.gov/gene/about-generif

Genes (200):
ABCD1, ABTB2, ACOD1, ACP5, ADA2, ADGRE2, ADORA2A, AMPD3, ARHGAP31, BATF2, BCL2A1, BCL3, C1QA, C1QC, C5AR1, CAPG, CASP5, CCL3, CCL3L3, CCR1, CCR5, CCRL2, CD14, CD163, CD274,
CD4, CD40, CD68, CEBPB, CHMP4B, CLCF1, CMPK2, COXFA4L3, CREG1, CSF1R, CTSB, CTSD, CTSL, CTSZ, CXCL3, CYBA, CYP27B1, DHX58, DRAM1, DUSP5, EFHD2, EHD1, ELF4, ELL, EMILIN2,
EPOP, FCAMR, FCER1G, FCGRT, FFAR3, FLVCR2, FOLR2, FOSL2, FTH1, FTL, FUCA1, GAA, GBP1, GBP2, GM2A, GPR132, GPR137B, GPR84, GRAMD1A, GRINA, GRN, HCK, HELZ2, ICAM1, IER3,
IFI30, IFI35, IFIH1, IFIT3, IFNGR2, IL10, IL10RA, IL15RA, IL1B, IL1RN, INSIG1, IRAK2, IRF5, IRF7, ISG15, ISG20, KCNN4, KMO, LACTB, LAMP1, LCP2, LGALS9, LGMN, LILRB1, LILRB2,
LILRB3, LILRB4, LILRB5, LITAF, MAN2B1, MAP2K3, MAPKAPK2, METRNL, MGAT1, MMP19, MMP9, MOB3C, MSC, MX2, MYO9B, NEURL3, NFKB1, NFKB2, NFKBIE, NINJ1, NIPAL4, NPC2, NPL, OASL, OGFR,
OSCAR, PARP12, PFKFB3, PIK3R5, PILRA, PIM3, PLAUR, PLEKHM2, PLEKHO1, PLEKHO2, PML, PPP1R18, PRKCD, PSAP, PTGS2, PTPN1, RAB7B, RASL11A, RELB, RHOG, RIPK1, RNASE1, RNF19B, RSAD2, SBNO2,
SECTM1, SEMA6B, SERPINB2, SIGLEC1, SIGLEC9, SIRPA, SLAMF1, SLAMF7, SLC15A3, SLC25A28, SLC2A6, SLC43A2, SLC49A3, SOCS1, SOCS3, SOD2, SPHK1, SPI1, SPSB1, SQOR, SRC, STAB1, STAT5A, STK40, STX11,
TAP1, TCIRG1, TICAM1, TMEM51, TNF, TNFAIP2, TNFAIP8, TNFRSF14, TNFRSF1B, TNFSF9, TNIP1, TNIP3, TOM1, TRAF1, TRIM25, TRIP10, TYMP, TYROBP, UNC93B1, VASP, VAV1, VSIG4, XXBAC-BPG116M5.17, ZC3H12A, ZNFX1
